Kinase: TESK2 (testis associated actin remodelling kinase 2)
Species: Homo sapiens
Database: KEA3, GTEx.coexp library
Content: genes co-expressed with the kinase across GTEx samples

Co-expressed genes (300):
RALBP1, DEGS2, ZNF385A, LIPK, FCHO1, ELOVL1, ZNF750, DUS2, PSAPL1, LIMK2, TRIM62, SYTL1, TP63, LINC00649, LINC02247, PGLYRP4, ZNF276, KRT1, GJB5, TUT7, UBAC2, LIPM, CERS3, CASP14, LTB4R,
MPZL3, SH3BP1, ALOXE3, DTX2, SAPCD1, CTNNBIP1, TRAFD1, PTBP3, PHLDB3, CASZ1, KLC3, PLA2G4F, DLX3, KLF5, PARD6G, ETV3, LRP4-AS1, AXIN1, EFNA4, EDDM13, ADAT3, AGO4, KRT80, MYCL, ZBTB48,
TEN1, POF1B, TRAPPC6A, ZNF18, EFNA3, ANKRD35, DCST1, MPIG6B, LIPN, SPTSSB, DSP, STAMBP, ACVR1B, ATAD2B, WNT4, RDH12, GAN, GATA3, CSNK2B, SERPINA12, FAM110A, ATP7A, DSC1, EXPH5, FANCE,
KLRF2, SDR9C7, SERPINB5, DEF6, SIRT7, BNIPL, ZDHHC3, NDEL1, KDM2B, NKPD1, MAP3K1, LYPD6B, CLDN1, CCDC137, TMEM254, GJB4, MBTD1, TET2, DGKA, TYSND1, PKP3, C14orf93, MATN1-AS1, KDM5A, KLF3,
HLA-DQB2, LINC00885, SACK1F, TINCR, BAZ1A, SACK1G, OSBPL2, TNS4, N4BP1, RORA, RNF39, SACK1C, SLC39A2, KRT73-AS1, LINC01254, CASP2, IFFO2, CWH43, MAD1L1, SH3BP2, MGME1, DEGS1, LAMTOR4, GP1BA, THEM5,
TBC1D10A, ATXN7L1, DMKN, PKP1, GATAD2A, TMPRSS13, CDHR1, TGFA, OTULIN, RAPGEFL1, STX5, STARD5, AATBC, NIPAL4, RNF126, DAPP1, KLK5, ADGRF2P, GPC2, ANKRD13A, SEMA4A, ADGRF4, ZNF687, TMEM45A, PGAP2,
MROH6, ADCK2, ZNF586, TRPM1, KDM6A, NBEAL2, GLTP, ASCL2, CYP4F22, XCR1, CCDC97, PGLYRP3, MTMR3, SRPK1, TGM5, CTDP1, ALOX12B, CD99P1, CARD14, KRT77, NTF4, OVOL1-AS1, TREX1, RNF227, CENPP,
CDCA4, EPHX3, FBXL20, IRF6, TFAP2A, LGALSL, COL7A1, GPR87, TRIM29, PSEN1, SERPINB7, BLOC1S3, LINC01343, PLEKHF2, BPIFC, TLCD3A, KAT6A, B3GALT4, TBC1D22B, KRT10, MOSPD3, BARD1, LINC00640, MARK2, BRMS1,
KRTDAP, TBC1D2, CD1A, RAD9A, C21orf91, C2CD4D, IL20RA, HS3ST6, CAPNS2, SDR42E1, VAV3, SGPL1, ZNF296, KDM3A, DCAF15, TMEM79, FOXN1, RPS6KB2, ZBTB7B, KRT23, ELL3, PLEKHN1, BICD2, GNA15, SP1,
TOP6BL, CAMSAP3, PLA2G4E, R3HCC1L, LINC01550, ZNF212, TFAP2C, NOD2, PNPLA1, ZNF57, TNFRSF18, GID8, DCST2, BACH1, DLX5, SACK1B, SBSN, TMEM134, TET3, COP1, SH2D3A, AADACL2, CLEC2A, SDC1, AFTPH,
ABCA12, COL17A1, PYCARD, GRHL2, PRKD2, PIGC, EPHB3, LGALS7, LINC01805, CLK3, RAB3D, BTBD16, GJB3, KCNK7, LY6G6C, IL20RB, PERP, OTX1, SLC46A2, MAML3, SPPL3, DSG1, JARID2, S1PR5, IL18,
LTB4R2, GM2A, PHAF1, RNF167, REEP4, WFDC5, UNC93A, DSC3, ZNF394, CHIC2, NECTIN4, TMEM154, TCHP, ZNF398, JUP, SUFU, ABHD12B, CIRSR, NDE1, TLE3, WDFY2, ACER1, TUFT1, TMEM102, POU2F3
